Organism: Homo sapiens
Source: Harmonizome dataset GeneRIF Biological Term Annotations
Set type: biological term
Association: gene-biological term associations from literature-supported statements describing functions of genes
Measurement: association by literature curation

Genes (13):
CSK CTNND1 RB1 E2F1 PTK2B CASP3 LPXN PTPN1 PIN1 STK24 PTPN12 PTPN11 PTK2

Gene set: ptppest
